# lipid kinase activity

Organism: Schizosaccharomyces pombe
Source: Gene Ontology annotations
Aspect: molecular function
Evidence codes: IBA biological aspect of ancestor

Catalysis of the phosphorylation of a simple or complex lipid.

Genes annotated directly (1):
- ptp4 (phosphatidate cytidylyltransferase Ptp4): enables, IBA

Further genes annotated to more specific terms (7):
fab1, its3, stt4, pik3, lcb4, pik1, lsb6

Identifier: GO:0001727
Parent terms: is a kinase activity
Child terms with annotated genes: ATP-dependent diacylglycerol kinase activity (2); sphingosine kinase activity (1); phosphatidylinositol kinase activity (6); CTP-dependent diacylglycerol kinase activity (1)
